# cell redox homeostasis

Organism: Drosophila melanogaster
Source: Gene Ontology annotations
Aspect: biological process
Evidence codes: IBA biological aspect of ancestor; IDA direct assay; IEA electronic annotation; IGI genetic interaction; IMP mutant phenotype; ISS sequence or structural similarity; TAS traceable author statement

Any process that maintains the redox environment of a cell or compartment within a cell.

Genes annotated directly (12):
- Trxr2 (Thioredoxin reductase 2): involved in, IEA; IBA; ISS PMID:11158675
- Prx3 (Peroxiredoxin 3): involved in, IGI with Prx5 PMID:20869434; IBA
- Trx2 (Thioredoxin 2): involved in, IDA PMID:11877442; IBA
- SelT (Selenoprotein T): involved in, IBA
- SelG (Selenoprotein G): involved in, TAS PMID:11493597
- CG7484 (uncharacterized protein): involved in, ISS PMID:16319061
- Prx5 (Peroxiredoxin 5): involved in, IGI with Prx3 PMID:20869434; IBA; IEA
- TrxT (Thioredoxin T): involved in, IBA
- Trxr1 (Thioredoxin reductase 1): involved in, IMP PMID:11158675; IEA; IBA
- Prx2 (Peroxiredoxin 2): involved in, IDA PMID:11877442; IBA; IEA
- BthD (BthD selenoprotein): involved in, TAS PMID:11493597
- Vdup1 (Vitamin D[[3]] up-regulated protein 1): involved in, IMP PMID:29897613

Genes annotated directly: involved in, IEA (15):
CG10029, CG11007, CG13473, CG5554, CG9302, ERp44, ERp60, Gtpx, hlk, Pdi, Qsox1, Qsox2, Qsox3, Tmx3, Txl

Genes annotated directly: involved in, IBA; IEA (10):
- CG12896 (uncharacterized protein)
- CG3719 (uncharacterized protein)
- CG8517 (uncharacterized protein)
- CG8993 (uncharacterized protein)
- dhd (deadhead)
- Prx1 (Peroxiredoxin 1)
- Prx4 (Peroxiredoxin 4)
- Prx6a (Peroxiredoxin 6a)
- Prx6b (Peroxiredoxin 6b)
- Prx6c (Peroxiredoxin 6c)

Identifier: GO:0045454
Parent terms: is a cellular homeostasis
